Cowden's disease
Homo sapiens, Enrichr library Rare Diseases AutoRIF ARCHS4 Predictions

Set type: genes associated with a disease
Resource: https://amp.pharm.mssm.edu/geneshot/

Genes (200):
GAK, MAZ, GATAD2A, SCAF1, SLC4A2, ADAR, KHNYN, ABCC1, MGAT4B, MOGS, HTT, DNM2, SZRD1, PLEKHM2, STRN4, SRRM2, SEPTIN9, FLII, XAB2, NACC1, ZNF710, NPLOC4, UBR4, CLPTM1, TRAPPC10,
PBX2, ACIN1, ABL1, DIDO1, SMARCD2, TMEM127, KDM2A, CMTR1, GANAB, SYMPK, ERF, PRR12, IRAK1, ARHGEF11, CABIN1, CNOT1, INF2, HNRNPL, AKT1, LRP5, ZNF865, GBF1, SMG5, POR, ZNF592,
ISY1-RAB43, LMNB1, BAG6, PRRC2B, UGGT1, CHERP, PKD1P1, RPTOR, HNRNPUL1, PTPN23, TRIP12, ZDHHC5, RNF169, FBRS, ATXN1L, RAB35, MYH9, ILRUN, MARK2, NOP9, OGFR, BLTP2, DHX38, TLN1, CLTC,
NEURL4, IGF2R, TGOLN2, RAPGEF1, TRAF7, CIC, BCL9L, ATXN2L, PIEZO1, PRPF19, LONP1, NUCB1, SBF1, PPP6R1, MAPKAPK2, TBC1D9B, ERGIC1, TRRAP, AGPAT3, SDF4, LRRC59, KHSRP, TRIM25, ATXN7L3, CCAR2,
ANKRD52, MINK1, PLXNB2, SENP3, PTBP1, GTF3C1, DCAF15, TBC1D2B, SCRIB, ANAPC2, UBE3C, HDGF, REXO1, MLEC, ARFGEF2, RP11-958N24.1, NFE2L1, NUMA1, NELFB, CDC42BPB, KDM5C, SP1, HUWE1, SNRNP200, ZC3H7B,
HCFC1, EEF2, EIF3B, ARHGEF2, DDB1, AKT1S1, DHX37, USP19, FBXL19, LARP1, INTS1, POLR2A, PRPF8, KMT2B, RRBP1, ARHGAP35, DVL3, TATDN2, PCNX3, TMEM63B, TCF20, BAZ2A, POM121, NDST1, NOTCH2,
PICALM, SUPT6H, AP3D1, PHRF1, RNF40, ACTN4, FURIN, CPSF7, GCN1, HIRA, PACSIN2, LASP1, TRIM28, EIF4G1, UBTF, SEC16A, PRRC2A, SLC39A7, CNOT3, INPPL1, ZSWIM8, TAOK2, GRINA, DLST, PRKCSH,
SBNO2, TMEM259, SEC61A1, APH1A, UPF1, ADIPOR2, MCM3AP, U2AF2, GNB2, RXRA, FAM120A, CARM1, CERS2, KDM3B, RAD23B, WDR81, WNK1, CAPN15, INCENP, HDLBP, CLUH, MYO9B, SRCAP, CENPB, NCOR2
